Organism: Homo sapiens
Source: Gene Ontology annotations
Aspect: biological process
Evidence codes: IDA direct assay

Genes annotated directly (2):
- NAA20 (N-alpha-acetyltransferase 20, NatB catalytic subunit): involved in, IDA PMID:34230638
- NAA80 (N-alpha-acetyltransferase 80, NatH catalytic subunit): involved in, IDA PMID:29581253; IDA PMID:29581307; IDA PMID:30028079

GO term: N-terminal peptidyl-aspartic acid acetylation
The acetylation of the N-terminal aspartic acid of proteins; catalyzed by aspartate N-acetyltransferase.
Identifier: GO:0017190
Parent terms: is a N-terminal protein amino acid acetylation
